Phenotype: decreased protein localization to mitotic spindle pole body during interphase
Species: Schizosaccharomyces pombe
Database: PomBase single-locus phenotype annotations
Description: A cell phenotype observed in the vegetative growth phase of the life cycle in which the localization of a protein to the mitotic spindle pole body is decreased during interphase.
Identifier: FYPO:0002821
Synonyms: decreased protein localisation to mitotic spindle pole body during interphase; decreased protein localization to mitotic SPB during interphase; decreased protein localization to mitotic spindle pole body during mitotic interphase; decreased protein localization to spindle pole body during interphase during vegetative growth; reduced protein localization to mitotic spindle pole body during interphase
Parent terms: is a decreased protein localization to mitotic spindle pole body
Child terms with annotated genes: decreased protein localization tomitotic spindle pole body during G1/S (1)

Genes whose perturbation gives this phenotype (5):
- alp6 (gamma tubulin complex GCP3 subunit Alp6): alp6-719 (unknown, Not assayed or wild type, microscopy) PMID:23885124
- cdc2 (cyclin-dependent protein kinase Cdk1/Cdc2): cdc2-as (amino_acid_mutation, Not assayed or wild type, microscopy) PMID:23222840
- cut12 (protein Cut12): cut12-G71V,T75A,T78A (amino_acid_mutation, Not assayed or wild type, microscopy) PMID:23333317
- did4 (ESCRT-III subunit protein DID4): did4delta (deletion, microscopy) PMID:37783794
- vps24 (ESCRT-III subunit protein VPS24): vps24delta (deletion, microscopy) PMID:37783794
